# 16100004-Table5

Organism: Homo sapiens
Source: Harmonizome dataset GeneSigDB Published Gene Signatures
Set type: PubMedID
Association: gene-PubMedID associations by PubMedID of publication reporting gene signature
Measurement: association by data aggregation

Genes (70):
ACTA1, ADAMTS2, ADAMTS5, AGPAT3, AHNAK, ALCAM, ALDH1A1, AMOTL1, APOA1, ARHGAP24, BDNF, CDC42EP3, CDH6, CER1, COL12A1, COL4A1, COMP, DACH1, DDX3Y, EPHA2, FBLN2, FBLN5, FN1, FOXD1, GATA6,
GLIPR1, GREM2, HDLBP, HOXA1, IGFBP3, INSM1, LAMA2, LMO7, LTBP3, MAP4, MBD2, MFAP3L, MFAP5, NAV3, NEXN, NODAL, NPPB, NR2F1, NRP1, P4HA3, PAG1, PARM1, PARVA, PCDH10, PDE4DIP,
PPP1R14C, RGS5, RSPO3, RUNX2, SEMA3C, SEMG1, SERPINE1, SIAH2, SIX1, SLC22A3, SP5, SPX, SYTL2, TBX3, TBX5, TENM2, TENT5A, TSHZ1, TSLP, ZNF25

Study: PMID:16100004
Link: http://genesigdb.org/genesigdb/signaturedetail.jsp?signatureId=16100004-Table5
